# SNU213 PANCREAS

Organism: Homo sapiens
Source: Enrichr library Cancer Cell Line Encyclopedia
Set type: genes highly expressed in a cancer cell line relative to other lines
Resource: https://portals.broadinstitute.org/ccle/home

Genes (54):
- AADAC (arylacetamide deacetylase)
- ACHE (acetylcholinesterase (Yt blood group))
- ADAM28 (ADAM metallopeptidase domain 28)
- ADGRF1 (adhesion G protein-coupled receptor F1)
- ADGRF4 (adhesion G protein-coupled receptor F4)
- AGFG2 (ArfGAP with FG repeats 2)
- AP4M1 (adaptor related protein complex 4 subunit mu 1)
- CASTOR3P (CASTOR family member 3, pseudogene)
- CCN6 (cellular communication network factor 6)
- CNGA1 (cyclic nucleotide gated channel subunit alpha 1)
- CNTN3 (contactin 3)
- CPZ (carboxypeptidase Z)
- CXCL5 (C-X-C motif chemokine ligand 5)
- CXCL6 (C-X-C motif chemokine ligand 6)
- DEFB1 (defensin beta 1)
- DHRS9 (dehydrogenase/reductase 9)
- DNAH5 (dynein axonemal heavy chain 5)
- DNAJC28 (DnaJ heat shock protein family (Hsp40) member C28)
- EPHB4 (EPH receptor B4)
- GABRP (gamma-aminobutyric acid type A receptor subunit pi)
- GIGYF1 (GRB10 interacting GYF protein 1)
- GSDMC (gasdermin C)
- INF2 (inverted formin 2)
- KLHDC7B (kelch domain containing 7B)
- KRT23 (keratin 23)
- LOC201651
- LUZP2 (leucine zipper protein 2)
- MUC4 (mucin 4, cell surface associated)
- PDAP1 (PDGFA associated protein 1)
- PDGFB (platelet derived growth factor subunit B)
- PF4 (platelet factor 4)
- PIGR (polymeric immunoglobulin receptor)
- PIK3IP1 (phosphoinositide-3-kinase interacting protein 1)
- PPBP (pro-platelet basic protein)
- RARRES1 (retinoic acid receptor responder 1)
- REG1A (regenerating family member 1 alpha)
- RNASE1 (ribonuclease A family member 1, pancreatic)
- SCIN (scinderin)
- SH3TC2 (SH3 domain and tetratricopeptide repeats 2)
- SLC12A9 (solute carrier family 12 member 9)
- SLC37A2 (solute carrier family 37 member 2)
- SLC6A14 (solute carrier family 6 member 14)
- SMURF1 (SMAD specific E3 ubiquitin protein ligase 1)
- TCN1 (transcobalamin 1)
- TNFSF11 (TNF superfamily member 11)
- TNFSF18 (TNF superfamily member 18)
- TSC22D4 (TSC22 domain family member 4)
- VNN1 (vanin 1)
- ZBED8L (ZBED8 like)
- ZKSCAN1 (zinc finger with KRAB and SCAN domains 1)
- ZKSCAN5 (zinc finger with KRAB and SCAN domains 5)
- ZNF3 (zinc finger protein 3)
- ZNF394 (zinc finger protein 394)
- ZSCAN21 (zinc finger and SCAN domain containing 21)
